Kinase: STK25 (serine/threonine kinase 25)
Species: Homo sapiens
Database: KEA3, PhosphoSitePlus 2021 library
Content: substrates from PhosphoSitePlus

Substrates (2):
- CCM2 (CCM2 scaffold protein)
- PDCD10 (programmed cell death 10)
